Organism: Mus musculus
Source: Mouse Genome Informatics, Mammalian Phenotype annotations of single-gene genotypes

Genes whose perturbation gives this phenotype (3):
- Prdx6 (peroxiredoxin 6): Prdx6<tm1Pgn>/Prdx6<tm1Pgn> PMID:12732627
- Nedd4l (neural precursor cell expressed, developmentally down-regulated gene 4-like): Nedd4l<tm1Shkr>/Nedd4l<tm1Shkr> PMID:21505443
- Dpp4 (dipeptidylpeptidase 4): Dpp4<tm1(DPP4)Vlcg>/? PMID:27795435

Phenotype: pulmonary epithelial necrosis
morphological changes resulting from pathological death of pulmonary epithelial tissue; usually due to irreversible damage
Identifier: MP:0010858
Synonyms: necrotic lung epithelium; necrotic pulmonary epithelium
Parent terms: is a abnormal lung epithelium morphology; is a pulmonary necrosis
